Disease: autosomal dominant intellectual developmental disorder 58
Species: Rattus norvegicus
Database: Alliance of Genome Resources disease annotations
Description: An autosomal dominant intellectual developmental disorder that has material basis in heterozygous mutation in the SET gene on chromosome 9q34.
Identifier: DOID:0061032
Synonyms: Autosomal Dominant Mental Retardation 58; INTELLECTUAL DISABILITY, AUTOSOMAL DOMINANT 58; MRD58
Parent terms: is a autosomal dominant intellectual developmental disorder
Evidence codes: IEA electronic annotation

Associated genes (2):
- Set (Set nuclear proto-oncogene): implicated via orthology, IEA based on SET (Hsa)
- Setsip (SET like protein): implicated via orthology, IEA based on SET (Hsa)
